microRNA set: C19orf55
Species: Homo sapiens
Database: miEAA, NPInter precursor

microRNAs (4):
hsa-mir-30c-1, hsa-mir-448, hsa-mir-98, hsa-mir-196a-2
